# PMC5562963 F1

Organism: Homo sapiens
Source: Enrichr library PFOCR Pathways 2023
Set type: genes read from a pathway figure of a published paper
Resource: https://pfocr.wikipathways.org/

Genes (24):
DOLK, ALG5, ALG2, ALG10, RFT1, GMPPB, ALG14, DOLPP1, ALG1, PMM2, DPAGT1, DPM2, MPDU1, ALG9, DPM3, ALG11, ALG6, ALG10B, DPM1, ALG12, ALG8, MPI, ALG3, ALG13

Study: PMC5562963
